NCL
Homo sapiens, miEAA, NPInter precursor

microRNAs (3):
hsa-mir-181c, hsa-mir-181d, hsa-mir-598
